# cilium

Organism: Rattus norvegicus
Source: Gene Ontology annotations
Aspect: cellular component
Further genes annotated only to more specific terms: 564
Evidence codes: IBA biological aspect of ancestor; IDA direct assay; IEA electronic annotation; ISO sequence orthology; ISS sequence or structural similarity

A specialized eukaryotic organelle that consists of a filiform extrusion of the cell surface and of some cytoplasmic parts. Each cilium is largely bounded by an extrusion of the cytoplasmic (plasma) membrane, and contains a regular longitudinal array of microtubules, anchored to a basal body.

Genes annotated directly (33):
- Rp2 (RP2 activator of ARL3 GTPase): is active in, IBA | located in, IEA
- Tmem138 (transmembrane protein 138): is active in, IBA | located in, ISS; IEA; ISO
- Npffr1 (neuropeptide FF receptor 1): is active in, ISO | located in, ISO
- Prlhr (prolactin releasing hormone receptor): is active in, ISO | located in, ISO
- Atp6v1d (ATPase H+ transporting V1 subunit D): colocalizes with, IEA | located in, ISO
- Umod (uromodulin): is active in, ISO | located in, ISS; ISO
- Lca5 (lebercilin LCA5): located in, IEA; ISO | part of, ISS
- Elmod3 (ELMO domain containing 3): is active in, IBA; ISO
- Npy2r (neuropeptide Y receptor Y2): is active in, ISO | located in, IEA; ISO
- Smo (smoothened, frizzled class receptor): is active in, IBA; ISO | located in, ISS; ISO
- Sufu (SUFU negative regulator of hedgehog signaling): located in, IEA; ISO | part of, IEA
- Cilk1 (ciliogenesis associated kinase 1): is active in, IBA | located in, ISS; IEA; ISO
- Txndc15 (thioredoxin domain containing 15): is active in, IBA | located in, ISS; IEA; ISO
- Nphp1 (nephrocystin 1): is active in, ISO | located in, IEA
- Pttg1 (PTTG1 regulator of sister chromatid separation, securin): is active in, IEA; ISO
- Drc3 (dynein regulatory complex subunit 3): is active in, IBA | located in, IEA
- Elmod1 (ELMO domain containing 1): is active in, IBA; IEA; ISO
- Tbx3 (T-box transcription factor 3): is active in, IEA; ISO
- Drd2 (dopamine receptor D2): is active in, IEA; ISO | located in, IEA; ISO
- Gnal (G protein subunit alpha L): located in, IDA PMID:7861185
- Npr2 (natriuretic peptide receptor 2): is active in, ISO
- Saxo4 (stabilizer of axonemal microtubules 4): located in, IDA PMID:28194645; IEA
- Ulk4 (unc-51 like kinase 4): is active in, ISO | located in, IEA
- Adcy3 (adenylate cyclase 3): located in, IDA PMID:7861185; ISS; ISO
- Rab8a (RAB8A, member RAS oncogene family): colocalizes with, ISS; IEA | located in, ISS; IEA; ISO
- Kif3a (kinesin family member 3a): is active in, ISO | located in, IEA; ISO
- Rab10 (RAB10, member RAS oncogene family): located in, IDA PMID:20576682; IEA; ISO
- Prom2 (prominin 2): is active in, IBA | located in, IDA PMID:17109118
- Drc1 (dynein regulatory complex subunit 1): is active in, IEA; ISO
- Ift56 (intraflagellar transport 56): located in, IDA PMID:22718903; IEA; ISO
- Daw1 (dynein assembly factor with WD repeats 1): located in, ISS
- Nmur1 (neuromedin U receptor 1): is active in, ISO
- Gli3 (GLI family zinc finger 3): is active in, ISO | located in, IEA; ISO

Genes annotated directly: located in, ISS; ISO (7):
Cfap20 Rilpl1 Odad1 Micall1 Arl3 Ahi1 Tmem216

Genes annotated directly: located in, ISS; IEA; ISO (18):
Adcy5 Armc9 Ccdc181 Cep41 Drc4 Ehd1 Fank1 Ffar4 Flcn Ift172 Kif27 Nme7 Pde4c Pdgfra Rilpl2 Rsph10b Ttc23 Ttll10

Genes annotated directly: located in, IEA (65):
Magi2 Cfap100 Anxa1 Enkur Nek4 Cimip2b Fam149b1 B9d2 Pgr15l Aurka Cfap157 AABR07063281.1 Rab34 Cimip2a Usp48 Cetn4 Tmem80 Cfap184 Iqce Dynll1 Cfap144 Arrb1 Cfap251 Ace2 Ccdc172
Scnn1a Cfap47 Tubd1 Cimip2c Bbs12 Hdac6 Cfap210 Cfap73 Cfap36 Hyls1 Ankmy2 Dnaaf1 Cetn1 Rabl2 Adcy10 Eml5 Cdk20 Ccdc42 Anks6 Dzank1 Odf2l Fam161a Cfap263 Tchp Tbc1d32
Tmem107 Ift70a2 Kif19b Drc9 Lrrc56 B9d1 Myoc Efcab7 Ccdc38 Iqub Ift70b Tmem218 Pdcl Mks1 Adcy6

Genes annotated directly: is active in, IBA (9):
- Intu (inturned planar cell polarity protein)
- Iqcb1 (IQ motif containing B1)
- Mak (male germ cell-associated kinase)
- Nme5 (NME/NM23 family member 5)
- Togaram2 (TOG array regulator of axonemal microtubules 2)
- Trpv3 (transient receptor potential cation channel, subfamily V, member 3)
- Tulp1 (TUB like protein 1)
- Unc119b (unc-119 lipid binding chaperone B)
- Ush1c (USH1 protein network component harmonin)

Genes annotated directly: located in, ISO (77):
Akap4, Alpk1, Arl6, Atp2b2, Bbs4, Bbs5, Bbs9, Best2, Cadps2, Calcr, Cav1, Ccdc66, Ccsap, Cep164, Cep19, Cfap77, Cibar1, Ckap2, Clxn, Cspp1, Cyrib, Dld, Dnah11, Dnah2, Dnah7,
Dnai7, Drd1, Drd5, Efhc1, Ehd3, Erich3, Galr3, Gapdhs, Gli2, Gpr161, Gpr88, Grin2b, Hk1, Htr6, Htr7, Ift122, Kif3b, Kiss1r, Klhl4, Ldhc, Map4, Nek5, Notch2, Nrcam, Odf2,
Ofd1, Pde1c, Pgk2, Pkm, Ptch1, Rabgap1l, Rpgrip1l, Septin2, Septin7, Septin9, Spa17, Spag8, Spef2, Sstr3, Tedc2, Ttll5, Tuba1a, Tuba1b, Tuba1c, Tuba3a, Tuba3b, Tuba4a, Tubb2a, Tubb2b, Tubb4a,
Tubb4b, Tubb6

Genes annotated directly: located in, IEA; ISO (92):
- Pkhd1 (PKHD1 ciliary IPT domain containing fibrocystin/polyductin)
- Gli1 (GLI family zinc finger 1)
- C5h1orf87 (similar to human chromosome 1 open reading frame 87)
- Usp9x (ubiquitin specific peptidase 9, X-linked)
- Ift54 (intraflagellar transport 54)
- Fhdc1 (FH2 domain containing 1)
- Enkd1 (enkurin domain containing 1)
- Pkd1 (polycystin 1, transient receptor potential channel interacting)
- Sel1l2 (SEL1L2 adaptor subunit of SYVN1 ubiquitin ligase)
- Guca1b (guanylate cyclase activator 1B)
- Dync2i2 (dynein 2 intermediate chain 2)
- Dnaaf11 (dynein axonemal assembly factor 11)
- Ift70a1 (intraflagellar transport 70A1)
- Ocrl (OCRL, inositol polyphosphate-5-phosphatase)
- Kif7 (kinesin family member 7)
- Cfap68 (cilia and flagella associated protein 68)
- Rpgr (retinitis pigmentosa GTPase regulator)
- Evc (EvC ciliary complex subunit 1)
- Tbc1d30 (TBC1 domain family, member 30)
- Dnai1 (dynein, axonemal, intermediate chain 1)
- Ttc8 (tetratricopeptide repeat domain 8)
- Ttll6 (tubulin tyrosine ligase like 6)
- Ift140 (intraflagellar transport 140)
- Ift46 (intraflagellar transport 46)
- Dync2i1 (dynein 2 intermediate chain 1)
- Kiaa1671 (KIAA1671 homolog)
- Cfap126 (cilia and flagella associated protein 126)
- Pacrg (parkin coregulated)
- Cimip5 (ciliary microtubule inner protein 5)
- Rab15 (RAB15, member RAS oncogene family)
- Stoml3 (stomatin like 3)
- Mchr1 (melanin-concentrating hormone receptor 1)
- Rpgrip1 (RPGR interacting protein 1)
- Kif19 (kinesin family member 19)
- Dync2li1 (dynein cytoplasmic 2 light intermediate chain 1)
- Dcdc2a (doublecortin domain containing 2a)
- Inpp5e (inositol polyphosphate-5-phosphatase E)
- Dnali1 (dynein, axonemal, light intermediate chain 1)
- Tubg1 (tubulin, gamma 1)
- Kif12 (kinesin family member 12)
- Cfap53 (cilia and flagella associated protein 53)
- Rp1 (RP1, axonemal microtubule associated)
- Ropn1l (rhophilin associated tail protein 1-like)
- Ift81 (intraflagellar transport 81)
- Tubb3 (tubulin, beta 3 class III)
- Galr2 (galanin receptor 2)
- Cfap45 (cilia and flagella associated protein 45)
- Gpr83 (G protein-coupled receptor 83)
- Ift27 (intraflagellar transport 27)
- Tedc1 (tubulin epsilon and delta complex 1)
- Hoatz (HOATZ cilia and flagella associated protein)
- Ttll8 (tubulin tyrosine ligase like 8)
- Tmem237 (transmembrane protein 237)
- Pcare (photoreceptor cilium actin regulator)
- Ttll3 (tubulin tyrosine ligase like 3)
- Tubb1 (tubulin, beta 1 class VI)
- Gpr19 (G protein-coupled receptor 19)
- Mlf1 (myeloid leukemia factor 1)
- Tubb5 (tubulin, beta 5 class I)
- Vhl (von Hippel-Lindau tumor suppressor)
- Wdr11 (WD repeat domain 11)
- Naxe (NAD(P)HX epimerase)
- Mok (MOK protein kinase)
- Sntn (sentan, cilia apical structure protein)
- Cetn2 (centrin 2)
- Arl13b (ARF like GTPase 13B)
- Cimip1 (ciliary microtubule inner protein 1)
- Odad3 (outer dynein arm docking complex subunit 3)
- Ift22 (intraflagellar transport 22)
- Dnai2 (dynein, axonemal, intermediate chain 2)
- Katnip (katanin interacting protein)
- Togaram1 (TOG array regulator of axonemal microtubules 1)
- Rrp7a (ribosomal RNA processing 7 homolog A)
- Cfap221 (cilia and flagella associated protein 221)
- Nphp3 (nephrocystin 3)
- Hydin (Hydin, axonemal central pair apparatus protein)
- Ubxn10 (UBX domain protein 10)
- Ccdc39 (coiled-coil domain 39 molecular ruler complex subunit)
- Ano3 (anoctamin 3)
- Cbl (Cbl proto-oncogene)
- Bbs1 (Bardet-Biedl syndrome 1)
- P2ry1 (purinergic receptor P2Y1)
- Cfap57 (cilia and flagella associated protein 57)
- Ccdc40 (coiled-coil domain 40 molecular ruler complex subunit)
- Ift88 (intraflagellar transport 88)
- Ift20 (intraflagellar transport 20)
- Rab11a (RAB11a, member RAS oncogene family)
- Evc2 (EvC ciliary complex subunit 2)
- Mns1 (meiosis-specific nuclear structural 1)
- Ccdc17 (coiled-coil domain containing 17)
- Pkd1l1 (polycystin 1 like 1, transient receptor potential channel interacting)
- Macir (macrophage immunometabolism regulator)

Genes annotated directly: is active in, IBA | located in, IEA; ISO (15):
- Lztfl1 (leucine zipper transcription factor-like 1)
- Ift74 (intraflagellar transport 74)
- Cep104 (centrosomal protein 104)
- Ift57 (intraflagellar transport 57)
- Nek8 (NIMA-related kinase 8)
- Ift43 (intraflagellar transport 43)
- Anks3 (ankyrin repeat and sterile alpha motif domain containing 3)
- Trpv4 (transient receptor potential cation channel, subfamily V, member 4)
- Ift80 (intraflagellar transport 80)
- Wdr19 (WD repeat domain 19)
- Invs (inversin)
- Tulp3 (TUB like protein 3)
- Pdzd7 (PDZ domain containing 7)
- Ift38 (intraflagellar transport 38)
- Ift25 (intraflagellar transport 25)

Genes annotated directly: is active in, IBA | located in, ISO (7):
Catsperb, Ift52, Kif17, Prom1, Rsph3, Tub, Whrn

Shown not to apply (5):
- Arl6 : located in, ISO
- Rab14 (RAB14, member RAS oncogene family): located in, ISO
- Odf2 : located in, ISO
- Arl3 : located in, ISO
- Arl2 (ARF like GTPase 2): located in, ISO

Identifier: GO:0005929
Synonyms: eukaryotic flagellum; microtubule-based flagellum
Parent terms: is a membrane-bounded organelle; is a plasma membrane bounded cell projection
Child terms with annotated genes: ciliary pocket (3); motile cilium (353); BBSome (8); ciliary rootlet (15); ciliary transition zone (86); ciliary basal body (229); ciliary membrane (83); ciliary plasm (231); ciliary transition fiber (10); ciliary tip (34); ciliary inversin compartment (4); ciliary shaft (3); ciliary base (51); non-motile cilium (200); centriolar subdistal appendage (10)
